mismatch repair complex (GO:0032300)
Mus musculus, miEAA, GO Annotations indirect mature

microRNAs (6):
- mmu-miR-5125
- mmu-miR-136-5p
- mmu-miR-3110-5p
- mmu-miR-301b-3p
- mmu-miR-5127
- mmu-miR-150-5p
